# Renal fibrosis

Organism: Homo sapiens
Source: DisGeNET, all sources
Class: Disease or Syndrome

Score 0.3 or more (1):
MKS1

Score 0.1 to 0.3 (35):
MAPK1, MMP9, SERPINE1, TLR4, PPARGC1A, ENG, IFNG, CYGB, CLU, CYBB, ACE, AGER, ECE1, EDNRA, KRAS, NCF2, CCL3, STAT6, TLR2, XDH, RESP18, ACTB, AGT, CCN2, FN1,
GABPA, HGF, SMAD3, NFE2L2, REN, TGFB1, SLC7A7, KL, SIRT1, MIR21

Score below 0.1, mostly text-mined (534):
CTNNB1, SMAD7, STAT3, NLRP3, NRK, CRK, MAPK14, EGR1, HIF1A, IL18, AIMP2, GRAP2, AHSA1, RNF19A, POLDIP2, BMP7, EPO, PTEN, SMN1, SMN2, TRPC6, SPHK1, ALB, DPP4, MMP7,
CCL2, SNAI1, TNF, TP53, POSTN, SIRT3, MIR29C, ANGPT2, VPS51, EGFR, LGALS3, PIK3CA, PIK3CB, PIK3CD, PIK3CG, PPARA, PPARG, MAPK3, MAPK8, NREP, MMRN1, DIANPH, HAVCR1, IGAN1, MIR214,
AGTR1, C5AR1, DCN, DECR1, DNMT1, EDN1, ERBB4, GCG, SMAD4, MMP2, TGM2, THBS1, VIM, PXDN, CABIN1, KLF15, NOX4, ADM2, MIR192, ACLY, PARP1, JAG1, AKT1, AKT2, ANPEP,
AQP2, B2M, BCL2, C5, DDR1, CALR, CD40, CNR1, COL4A3, DDIT3, DNAH8, DUSP4, EPAS1, F2RL1, MTOR, GJA1, GLP1R, PRMT1, TNC, ICAM1, IL4, IL6, IL17A, ILK, LCN2,
LGALS1, LOX, LOXL2, SMAD2, NFKB1, NOTCH2, PDGFRB, PLA2G4A, PLG, RAP1A, S100A4, SOD2, SPP1, ZEB1, TGFBR1, TIMP1, TWIST1, UCP2, NPHS2, FGF23, CCN4, ATG5, KEAP1, IL18BP, YAP1,
HPSE, FERMT2, BRD4, DDAH1, FGF21, C5AR2, RABGEF1, HIPK2, IL22, FOXP3, PLEKHO1, TERF2IP, SPHK2, SMURF1, MRTFA, ACE2, SMURF2, PINK1, DOT1L, IL33, TWIST2, GPBAR1, SCAI, MIR132, MIR200B,
MIR29B1, MIR29B2, MIR30C1, MIR30C2, MIR30E, MIR382, ABL1, ACTN4, ADAM10, ADM, ALDH2, ALOX5, ANGPT1, APCS, APEX1, APRT, AQP1, AQP4, AR, AREG, ARRB1, ARRB2, ATM, ATP5F1B, AZGP1,
BCL3, BGN, BMI1, BMP6, BSG, C1QA, C1R, C3, CALB1, CAPG, CASP3, CASR, CAT, RUNX1, CBS, CD36, ENTPD1, CDH1, CDH9, CDK5, CEBPB, CFTR, CHI3L1, CLCN5, CCR1,
ACKR2, LTB4R, CNR2, COL11A2, CRMP1, CRYGC, CSK, CSNK2A2, CST3, CTF1, CTH, CTSS, CYP3A5, DES, NQO1, DLX5, DNMT3A, ATN1, DUSP1, EDA, EDNRB, EGF, EIF4EBP1, ELANE, ELN,
STX2, ERBB2, ETV5, EZH2, FAT1, FDPS, FES, FGF10, FGFR2, FOXC1, FOXD1, FOXO1, FOXO3, FLT4, NR5A2, FUT8, GDNF, GJB1, GLB1, GLI1, GLI2, GLI3, UTS2R, FFAR1, PDIA3,
GSTA3, HAS2, HCK, HDAC2, HMGB1, HMGN1, NR4A1, HSP90AA1, HSPD1, ICAM3, IGF1, IHG1, IL4R, IL6ST, IL9, IL10, IL11, IL13, IRF4, ITGA2, ITGA5, ITGAV, JUNB, KCNN4, KDR,
STMN1, LBP, LEP, LEPR, LIF, LPA, LRPAP1, LTBR, SH2D1A, SMAD1, CD46, MDM2, MET, MFAP1, NR3C2, MMP1, MMP13, MPO, MSI1, MSN, MUC1, MUTYH, NGF, GNE, CCN3,
NPR1, YBX1, NT5E, NTRK1, OSM, PRKN, PARN, PAX2, PCSK1, PDE4A, SERPINF1, PGC, ABCB1, PKD2, PLAT, PPID, PPP2CA, PREP, PRKAA1, PRKAA2, PRKCA, MAP2K7, PTGDS, PTH, PTGS2,
PTHLH, PTPN6, PTPRC, PTX3, RAC1, RAF1, RAG1, RGS2, RLN1, RLN2, RNASE3, RPS6KA1, RTN1, S100A8, S100A9, CXCL12, SFRP1, SFRP5, SKIL, SLC2A1, SLC5A2, SMARCA1, SOX9, SRF, STAT1,
STAT4, TBX1, TAFAZZIN, TCF3, TRBV20OR9-2, TFAM, TFRC, TGFB2, TGFB3, TGFBI, TM7SF2, TRPC1, TRPC3, TRPM2, TSC1, TSG101, TTR, UBE2V1, UMOD, UTRN, VDR, VEGFA, EZR, WNT1, WNT5A,
WNT9A, YY1, CNBP, CXCR4, EPX, CUL3, SEMA7A, DENR, SOCS1, EIF3A, BECN1, MBTPS1, TNFSF12, PROM1, KAT2B, APLN, HSPB3, XPR1, MFHAS1, KLF4, SLIT2, ROCK2, GDF15, PTGES, PHF14,
HDAC4, ZEB2, MFN2, NR1H4, PDCD6IP, DNM1L, PPIF, LRPPRC, TRAP1, GDF11, EFS, MARCHF6, RACK1, RAPGEF3, MAD2L2, KAT5, TXNIP, CD226, UTS2, SLC27A2, RIPK3, PTGDR2, FAN1, SIRT2, ANGPTL2,
TRAM1, DAPK2, LY96, MOB4, WWTR1, APPL1, SLC17A5, DKK3, INVS, INTU, HPGDS, RGCC, SETD2, PYCARD, SOCS7, TMED7, ING4, SIRT6, GPR84, EGLN1, RNF111, TET2, THG1L, TMEM45A, MAP1S,
MOB1A, ELP2, MEG3, HIF1AN, POLR3E, KMT5AP1, NDRG2, SEMA6A, CXCL16, TRPV4, TSPYL2, SMOC2, CARD9, NOX5, EHMT1, WNT10A, SETD7, SESN2, SYVN1, NT5C1A, GLIS2, DNER, MYOCD, MYSM1, C1QTNF6,
PLD4, TRIM69, CDAN1, TICAM1, CREB3L4, PDIK1L, GLIPR2, PAQR3, MLKL, CRYGEP, ZEB1-AS1, SGMS1, LINC00667, TICAM2, MIRLET7B, MIRLET7C, MIR125A, MIR130A, MIR130B, MIR141, MIR150, MIR152, MIR155, MIR17, MIR182,
MIR184, MIR185, MIR196A1, MIR199B, MIR19B1, MIR200C, MIR23A, MIR299, MIR302A, MIR33A, MIR34A, TNFSF12-TNFSF13, MIR133B, MIR326, MIR340, MIR373, MIR379, MIR384, MIR423, MIR429, HNP1, MIR146B, MIR493, MIR503, MIR455,
MIR542, AA1, ZGLP1, MIR300, TMED7-TICAM2, COMMD3-BMI1, MIR4709, SIRT1-AS, SNORD138

UMLS: C0151650
